Phenotype: abnormal retina morphology (part 2 of 2)
Species: Mus musculus
Database: Mouse Genome Informatics, Mammalian Phenotype annotations of single-gene genotypes
Description: any structural anomaly of the thin layer of neural tissue lining the back of the eyeball which contains visual receptors
Identifier: MP:0001325
Synonyms: abnormal retinal morphology
Parent terms: is a abnormal ocular fundus morphology
Child terms with annotated genes: retina degeneration (100); retina hyperplasia (7); abnormal retina vasculature morphology (397); retina hypoplasia (6); retina detachment (15); decreased susceptibility to induced retina damage (1); abnormal retina layer morphology (522); abnormal amacrine cell morphology (30); abnormal Muller cell morphology (20); abnormal retina horizontal cell morphology (19); abnormal retina bipolar cell morphology (36); retina hemorrhage (5); retina fibrosis (1); retina deposits (9); retina gliosis (16); abnormal retina development (27); absent retina (1); abnormal retina inner limiting membrane morphology (8); abnormal retina outer limiting membrane morphology (5); increased retina tumor incidence (1); decreased ventral retina size (3); retina coloboma (5); abnormal total retina thickness (223); retina spots (26); retina fold (28); abnormal susceptibility to age-related retinal degeneration (53)
Further genes annotated only to more specific terms: 730

Genes whose perturbation gives this phenotype, continued:
- Lyn: Lyn<tm1b(EUCOMM)Hmgu>/Lyn<tm1b(EUCOMM)Hmgu>
- Lyst: Lyst<tm1b(EUCOMM)Wtsi>/Lyst<tm1b(EUCOMM)Wtsi>
- Mab21l1: Mab21l1<tm1Nao>/Mab21l1<tm1Nao> PMID:12642482; Mab21l1<em1Drf>/Mab21l1<em1Drf> PMID:36413568
- Mab21l2: Mab21l2<tm1Nao>/Mab21l2<tm1Nao> PMID:15385160
- Macrod2 (mono-ADP ribosylhydrolase 2): Macrod2<tm1.1(KOMP)Vlcg>/Macrod2<tm1.1(KOMP)Vlcg>
- Map3k1 (mitogen-activated protein kinase kinase kinase 1): Map3k1<tm1a(KOMP)Wtsi>/Map3k1<+>; Map3k1<tm1Yxia>/Map3k1<tm1Yxia> PMID:21862560
- Marcks: Marcks<tm1Pjb>/Marcks<tm1Pjb> PMID:7862670
- Marcksl1: Marcksl1<tm1Stl>/Marcksl1<tm1Stl> PMID:8700893
- Mei4: Mei4<em1(IMPC)Mbp>/Mei4<em1(IMPC)Mbp>
- Meis1: Meis1<tm1Ngc>/Meis1<tm1Ngc> PMID:14713950
- Mertk (MER proto-oncogene tyrosine kinase): Mertk<nmf12>/Mertk<nmf12>; Mertk<tm1Gkm>/Mertk<tm1Gkm> PMID:12556419; Mertk<nmf12>/Mertk<tm1Gkm> PMID:21436282
- Mettl23: Mettl23<em1(IMPC)Hmgu>/Mettl23<em1(IMPC)Hmgu>
- Mettl5: Mettl5<em1(IMPC)Hmgu>/Mettl5<em1(IMPC)Hmgu>
- Mfrp: Mfrp<rdx>/Mfrp<rdx> PMID:21810984
- Mfsd8: Mfsd8<tm1b(EUCOMM)Hmgu>/Mfsd8<tm1b(EUCOMM)Hmgu>
- Mib2: Mib2<tm1a(EUCOMM)Wtsi>/Mib2<tm1a(EUCOMM)Wtsi>
- Milr1: Milr1<tm1b(EUCOMM)Hmgu>/Milr1<tm1b(EUCOMM)Hmgu>
- Mitf: Mitf<Rorp>/Mitf<Rorp> PMID:11929848; Mitf<Rorp>/Mitf<+> PMID:11929848; Mitf<Mi-b>/Mitf<Mi-b> PMID:8947051; 1 more
- Mmd: Mmd<em1(IMPC)Hmgu>/Mmd<em1(IMPC)Hmgu>
- Mmp2: Mmp2<em1(IMPC)Mbp>/Mmp2<em1(IMPC)Mbp>
- Mndal: Mndal<em1(IMPC)Bay>/Mndal<+>
- Mov10: Mov10<em1(IMPC)Tcp>/Mov10<em1(IMPC)Tcp>
- Mpdz: Mpdz<em1(IMPC)J>/Mpdz<em1(IMPC)J>
- Mpp4: Mpp4<tm1Wij>/Mpp4<tm1Wij> PMID:16520334
- Msantd2: Msantd2<em1(IMPC)J>/Msantd2<em1(IMPC)J>
- Msi2: Msi2<em1(IMPC)Mbp>/Msi2<em1(IMPC)Mbp>
- Mtf1: Mtf1<tm1b(KOMP)Wtsi>/Mtf1<+>
- Myh10: Myh10<tm2Rsad>/Myh10<tm2Rsad> PMID:9356462
- Myo10: Myo10<tm2(KOMP)Wtsi>/Myo10<tm2(KOMP)Wtsi>; Myo10<tm1d(KOMP)Wtsi>/Myo10<tm1d(KOMP)Wtsi> PMID:29229982
- Nacc1: Nacc1<em1(IMPC)Hmgu>/Nacc1<em1(IMPC)Hmgu>
- Naglu: Naglu<tm1Efn>/Naglu<tm1Efn> PMID:17712420
- Nav3: Nav3<em1(IMPC)Mbp>/Nav3<em1(IMPC)Mbp>
- Nbas: Nbas<tm1b(EUCOMM)Hmgu>/Nbas<+>
- Ncam1: Ncam1<tm1Mag>/Ncam1<tm1Mag> PMID:8274281
- Ncoa6: Ncoa6<em1(IMPC)J>/Ncoa6<+>
- Ncor2: Ncor2<em1(IMPC)Mbp>/Ncor2<+>
- Nedd4l: Nedd4l<tm1b(KOMP)Wtsi>/Nedd4l<tm1b(KOMP)Wtsi>
- Nell1: Nell1<em1(IMPC)Mbp>/Nell1<em1(IMPC)Mbp>
- Neurod2 (neurogenic differentiation 2): Neurod2<em1(IMPC)Hmgu>/Neurod2<em1(IMPC)Hmgu>
- Nifk: Nifk<em1(IMPC)Mbp>/Nifk<+>
- Nlrx1 (NLR family member X1): Nlrx1<em1(IMPC)Mbp>/Nlrx1<em1(IMPC)Mbp>
- Nmf191: Nmf191/Nmf191<+>
- nmf195: nmf195/nmf195
- nmf67: nmf67/nmf67
- Nmnat1: Nmnat1<tvrm113>/Nmnat1<tvrm113> PMID:27207593
- Nmt2: Nmt2<tm2b(EUCOMM)Hmgu>/Nmt2<+>
- Npepps: Npepps<em1(IMPC)Hmgu>/Npepps<em1(IMPC)Hmgu>
- Nphp4: Nphp4<nmf192>/Nphp4<nmf192> PMID:21078623
- nr: nr/nr PMID:1196386
- Nr1h2: Nr1h2<tm1.1Gstr>/Nr1h2<tm1.1Gstr> PMID:31371497
- Nr2e1: Nr2e1<frc>/Nr2e1<frc> PMID:11997145; Nr2e1<tm1Rtyu>/Nr2e1<tm1Rtyu> PMID:10706625
- Nrl (neural retina leucine zipper gene): Nrl<tm1Asw>/Nrl<tm1Asw> PMID:21659555
- Nsdhl: Nsdhl<Str-1H>/Nsdhl<+> PMID:11005611
- Nsf: Nsf<tm1b(KOMP)Mbp>/Nsf<+>
- Nsmce1: Nsmce1<em1(IMPC)Wtsi>/Nsmce1<+>
- Nsrp1: Nsrp1<em1(IMPC)Mbp>/Nsrp1<+>
- Nt5dc1: Nt5dc1<em1(IMPC)J>/Nt5dc1<em1(IMPC)J>
- Nub1: Nub1<tm1b(EUCOMM)Hmgu>/Nub1<tm1b(EUCOMM)Hmgu>
- Oat: Oat<tm1Dva>/Oat<tm1Dva> PMID:10655512
- Opn1mw: Opn1mw<tm1a(EUCOMM)Wtsi>/Opn1mw<tm1a(EUCOMM)Wtsi> PMID:28751656
- Ostf1: Ostf1<tm1b(EUCOMM)Hmgu>/Ostf1<tm1b(EUCOMM)Hmgu>
- Otx2: Otx2<tm12.1Asim>/Otx2<tm12.1Asim> PMID:24234651
- Pard3 (par-3 family cell polarity regulator): Pard3<tm1b(KOMP)Wtsi>/Pard3<+>
- Pax2: Pax2<tm2(Pax5)Mbu>/Pax2<tm2(Pax5)Mbu> PMID:10934015; Pax2<tm1Mbu>/Pax2<tm1Mbu> PMID:10934015; Pax2<tm1Mbu>/Pax2<tm2(Pax5)Mbu> PMID:10934015; 1 more
- Pax6: Pax6<Sey>/Pax6<+> PMID:4972360; Pax6<tm1Gfs>/Pax6<tm1Gfs> PMID:11983873
- Pcif1: Pcif1<em1(IMPC)Bay>/Pcif1<em1(IMPC)Bay>
- Pde6b: Pde6b<atrd1>/Pde6b<rd1> PMID:16123450; Pde6b<atrd2>/Pde6b<atrd2> PMID:16123450; Pde6b<atrd2>/Pde6b<rd1> PMID:16123450; 1 more
- Pdgfb (platelet derived growth factor subunit B): Pdgfb<tm3.1Cbet>/Pdgfb<tm3.1Cbet> PMID:12897053
- Pdhx: Pdhx<tm1b(EUCOMM)Hmgu>/Pdhx<+>
- Pdss1: Pdss1<em1(IMPC)Mbp>/Pdss1<+>
- Peds1: Peds1<tm1a(KOMP)Wtsi>/Peds1<tm1a(KOMP)Wtsi>
- Penk: Penk<tm1(KOMP)Mbp>/Penk<tm1(KOMP)Mbp>
- Pepd: Pepd<tm1a(KOMP)Wtsi>/Pepd<tm1a(KOMP)Wtsi>; Pepd<tm1b(KOMP)Wtsi>/Pepd<tm1b(KOMP)Wtsi>
- Per2: Per2<tm1Drw>/Per2<tm1Drw> PMID:23193187
- Pfdn5: Pfdn5<nmf5a>/Pfdn5<nmf5a> PMID:20956523
- Pfkfb2: Pfkfb2<tm1b(KOMP)Wtsi>/Pfkfb2<tm1b(KOMP)Wtsi>
- Phactr4: Phactr4<humdy>/Phactr4<humdy> PMID:17609112
- Phf20l1: Phf20l1<em1(IMPC)Tcp>/Phf20l1<em1(IMPC)Tcp>
- Phykpl: Phykpl<tm1a(EUCOMM)Wtsi>/Phykpl<tm1a(EUCOMM)Wtsi>
- Pias2: Pias2<tm1a(KOMP)Wtsi>/Pias2<tm1a(KOMP)Wtsi>
- Pign: Pign<em1(IMPC)Mbp>/Pign<+>
- Pitx3: Pitx3<ak>/Pitx3<ak> PMID:4970465; Pitx3<eyl>/Pitx3<eyl> PMID:20033184
- Pkig: Pkig<tm1b(EUCOMM)Hmgu>/Pkig<tm1b(EUCOMM)Hmgu>
- Plac8: Plac8<tm1b(EUCOMM)Hmgu>/Plac8<tm1b(EUCOMM)Hmgu>
- Plxnc1: Plxnc1<em1(IMPC)Mbp>/Plxnc1<em1(IMPC)Mbp>
- Podxl: Podxl<em1(IMPC)H>/Podxl<+>
- Pou4f2 (POU domain, class 4, transcription factor 2): Pou4f2<tm3Whk>/Pou4f2<tm3Whk> PMID:11807038
- Ppat: Ppat<em1(IMPC)Tcp>/Ppat<+>
- Ppil1: Ppil1<em1(IMPC)Mbp>/Ppil1<+>
- Ppp1r13l (protein phosphatase 1, regulatory subunit 13 like): Ppp1r13l<woe2>/Ppp1r13l<woe2> PMID:22928477
- Ppp2r2b: Ppp2r2b<tm1b(KOMP)Wtsi>/Ppp2r2b<tm1b(KOMP)Wtsi>
- Prc1: Prc1<tm1b(EUCOMM)Hmgu>/Prc1<+>
- Prdm8: Prdm8<em1(IMPC)Wtsi>/Prdm8<em1(IMPC)Wtsi>
- Prickle3: Prickle3<em1Mxg>/Prickle3<em1Mxg> PMID:32516135; Prickle3<em1Mxg>/Prickle3<+> PMID:32516135
- Primpol (primase and polymerase (DNA-directed)): Primpol<tm1b(EUCOMM)Wtsi>/Primpol<tm1b(EUCOMM)Wtsi>
- Prnp (prion protein): Prnp<tm3Lnq>/Prnp<tm3Lnq> PMID:23959875
- Prokr1: Prokr1<tm1.1(KOMP)Vlcg>/Prokr1<tm1.1(KOMP)Vlcg>; Prokr1<tm1.1(KOMP)Vlcg>/Prokr1<+>
- Prom1: Prom1<tm1Pec>/Prom1<tm1Pec> PMID:19228982; Prom1<rd19>/Prom1<rd19>
- Prom2: Prom2<tm1.1(KOMP)Vlcg>/Prom2<tm1.1(KOMP)Vlcg>; Prom2<tm1.1(KOMP)Vlcg>/Prom2<+>
- Prox1: Prox1<tm1Gco>/Prox1<+> PMID:12692551
- Prph2: Prph2<Nmf193>/?; Prph2<Rd2>/Prph2<Rd2> PMID:7440795
- Psen2: Psen2<em1(IMPC)Ccpcz>/Psen2<em1(IMPC)Ccpcz>
- Ptf1a: Ptf1a<tm1.1(cre)Cvw>/Ptf1a<tm1.1(cre)Cvw> PMID:17075007
- Pth (parathyroid hormone): Pth<tm1a(EUCOMM)Wtsi>/Pth<tm1a(EUCOMM)Wtsi>
- Ptpn6: Ptpn6<me-v>/Ptpn6<me-v> PMID:16505059
- Pxdn: Pxdn<mhdakta048>/Pxdn<mhdakta048> PMID:24895407
- Pygo2: Pygo2<tm1.2Xdai>/Pygo2<tm1.2Xdai> PMID:17458864
- Qars1: Qars1<em1(IMPC)Mbp>/Qars1<+>
- Rab11fip4: Rab11fip4<em1(IMPC)J>/Rab11fip4<em1(IMPC)J>
- Rab5a (RAB5A, member RAS oncogene family): Rab5a<tm1b(KOMP)Wtsi>/Rab5a<tm1b(KOMP)Wtsi>
- Rabgap1: Rabgap1<tm1b(EUCOMM)Hmgu>/Rabgap1<tm1b(EUCOMM)Hmgu>
- Rag1: Rag1<tm1Mom>/Rag1<tm1Mom> PMID:18354038
- Rapgef1: Rapgef1<tm1b(KOMP)Wtsi>/Rapgef1<+>
- Rapgef2 (Rap guanine nucleotide exchange factor (GEF) 2): Rapgef2<em1(IMPC)H>/Rapgef2<+>
- Rasgrp4: Rasgrp4<tm2a(KOMP)Wtsi>/Rasgrp4<tm2a(KOMP)Wtsi>
- Rbbp4: Rbbp4<em1(IMPC)Mbp>/Rbbp4<+>
- Rbl2: Rbl2<tm1b(EUCOMM)Hmgu>/Rbl2<+>
- Rbm20: Rbm20<em1(IMPC)Mbp>/Rbm20<em1(IMPC)Mbp>
- Rbp1: Rbp1<tm1Ipc>/Rbp1<tm1Ipc> PMID:10487743
- Rbp4: Rbp4<tm1Gott>/Rbp4<tm1Gott> PMID:24852372; Rbp4<tm2Zhel>/Rbp4<tm2Zhel> PMID:26974396
- Rcc2: Rcc2<tm1b(EUCOMM)Wtsi>/Rcc2<tm1b(EUCOMM)Wtsi>
- Rcn1: Rcn1<tm1b(EUCOMM)Hmgu>/Rcn1<tm1b(EUCOMM)Hmgu>
- rd14: rd14/rd14 PMID:21052544
- Rd3: Rd3<em1(IMPC)Bay>/Rd3<em1(IMPC)Bay>
- Rdh10: Rdh10<trex>/Rdh10<trex> PMID:17473173
- Resp18: Resp18<tm1.1(KOMP)Vlcg>/Resp18<+>
- Retreg2: Retreg2<em2(IMPC)Ccpcz>/Retreg2<em2(IMPC)Ccpcz>
- Retreg3: Retreg3<tm2b(EUCOMM)Wtsi>/Retreg3<tm2b(EUCOMM)Wtsi>
- Rev3l: Rev3l<tm1b(EUCOMM)Hmgu>/Rev3l<+>
- Rfx7: Rfx7<tm2b(EUCOMM)Hmgu>/Rfx7<+>
- Rho: Rho<tm2.1Kpal>/Rho<tm2.1Kpal> PMID:23221340; Rho<tm4.1(RHO*/EGFP)Jhw>/Rho<+> PMID:22110080; Rho<tm1.1(RHO*)Akgr>/Rho<+> PMID:23940033; 3 more
- Rnf19b: Rnf19b<em1(IMPC)Ccpcz>/Rnf19b<+>
- Rnf223: Rnf223<em1(IMPC)Ccpcz>/Rnf223<em1(IMPC)Ccpcz>
- Robo3 (roundabout guidance receptor 3): Robo3<em1(IMPC)H>/Robo3<+>
- Rom1: Rom1<tm1Mci>/Rom1<tm1Mci> PMID:10802659; Rom1<Rgsc1156>/Rom1<+> PMID:20300562
- Rorb: Rorb<tm1Mba>/Rorb<tm1Mba> PMID:9670004
- Rp1l1: Rp1l1<tm1Jnz>/Rp1l1<tm1Jnz> PMID:19657028
- Rpe65: Rpe65<tm1a(EUCOMM)Hmgu>/Rpe65<tm1a(EUCOMM)Hmgu>
- Rpgr: Rpgr<tm1Tili>/Rpgr<tm1Tili> PMID:10725384; Rpgr<Rd9>/Rpgr<+> PMID:11853768
- Rpl24: Rpl24<Bst>/Rpl24<+> PMID:10681427
- Rs1: Rs1<tm1Web>/Y PMID:11983912; Rs1<tm1Sie>/Y PMID:15326152; Rs1<em1Fegu>/Y PMID:29379415; 3 more
- Rtbdn: Rtbdn<tm1a(EUCOMM)Wtsi>/Rtbdn<tm1a(EUCOMM)Wtsi>
- Rwdd1: Rwdd1<tm1b(KOMP)Wtsi>/Rwdd1<tm1b(KOMP)Wtsi>
- Rxfp3: Rxfp3<em1(IMPC)J>/Rxfp3<em1(IMPC)J>
- S100a14: S100a14<tm1b(EUCOMM)Hmgu>/S100a14<+>
- S1pr3: S1pr3<tm1b(EUCOMM)Wtsi>/S1pr3<tm1b(EUCOMM)Wtsi>
- Samd7: Samd7<tm1Tfur>/Samd7<tm1Tfur> PMID:28900001; Samd7<tm1b(EUCOMM)Hmgu>/Samd7<tm1b(EUCOMM)Hmgu>
- Sarnp: Sarnp<tm1b(EUCOMM)Hmgu>/Sarnp<+>
- Satb2: Satb2<em3(IMPC)Tcp>/Satb2<+>
- Scrib: Scrib<Crc>/Scrib<Crc> PMID:10862153; Scrib<tm1b(NCOM)Mfgc>/Scrib<+>
- Secisbp2: Secisbp2<tm1c(EUCOMM)Wtsi>/Secisbp2<tm1c(EUCOMM)Wtsi>
- Sema3e: Sema3e<tm1Ddg>/Sema3e<tm1Ddg> PMID:21505259; Sema3e<em1(IMPC)H>/Sema3e<em1(IMPC)H>
- Serpinc1 (serine (or cysteine) peptidase inhibitor, clade C (antithrombin), member 1): Serpinc1<tm1Dwr>/Serpinc1<tm1Dwr> PMID:14592998
- Sh3pxd2b: Sh3pxd2b<nee>/Sh3pxd2b<nee> PMID:21282566
- Shroom2: Shroom2<em1(IMPC)Mbp>/Y
- Sik3: Sik3<tm1a(EUCOMM)Hmgu>/Sik3<tm1a(EUCOMM)Hmgu>
- Six1: Six1<em1(IMPC)Mbp>/Six1<+>
- Six6: Six6<tm1Rsd>/Six6<tm1Rsd> PMID:12130660
- Slc24a5: Slc24a5<tm1b(KOMP)Mbp>/Slc24a5<tm1b(KOMP)Mbp>
- Slc2a5: Slc2a5<tm1b(EUCOMM)Wtsi>/Slc2a5<tm1b(EUCOMM)Wtsi>
- Slc38a10: Slc38a10<tm2a(EUCOMM)Wtsi>/Slc38a10<tm2a(EUCOMM)Wtsi>
- Slc39a8: Slc39a8<tm1b(EUCOMM)Wtsi>/Slc39a8<+>
- Slc44a2: Slc44a2<em1(IMPC)J>/Slc44a2<em1(IMPC)J>
- Slc44a3: Slc44a3<tm1b(EUCOMM)Wtsi>/Slc44a3<tm1b(EUCOMM)Wtsi>
- Slc4a5: Slc4a5<tvrm77>/Slc4a5<tvrm77> PMID:35216333
- Slc6a6: Slc6a6<em1(IMPC)Mbp>/Slc6a6<em1(IMPC)Mbp>
- Slc9a8: Slc9a8<tm1a(KOMP)Wtsi>/Slc9a8<tm1a(KOMP)Wtsi>
- Slitrk6: Slitrk6<tm1.1Jaru>/Slitrk6<tm1.1Jaru> PMID:23543054
- Smoc1: Smoc1<Tn(sb-lacZ,GFP)IR3.PV384Jtak>/Smoc1<Tn(sb-lacZ,GFP)IR3.PV384Jtak> PMID:21194678; Smoc1<tm1b(EUCOMM)Wtsi>/Smoc1<tm1b(EUCOMM)Wtsi>
- Snrnp27: Snrnp27<tm1b(EUCOMM)Wtsi>/Snrnp27<+>
- Sod2: Sod2<tm1Cje>/Sod2<tm1Cje> PMID:11527927
- Sorbs2: Sorbs2<tm1.1(KOMP)Mbp>/Sorbs2<tm1.1(KOMP)Mbp>
- Sorl1: Sorl1<tm1b(EUCOMM)Wtsi>/Sorl1<tm1b(EUCOMM)Wtsi>
- Sox4: Sox4<em1(IMPC)Mbp>/Sox4<+>
- Spata7: Spata7<tm1.1(KOMP)Vlcg>/Spata7<tm1.1(KOMP)Vlcg>
- Spink12: Spink12<em1(IMPC)J>/Spink12<em1(IMPC)J>
- Spns2: Spns2<tm1a(KOMP)Wtsi>/Spns2<tm1a(KOMP)Wtsi> PMID:24652767
- Spred1: Spred1<em1(IMPC)Ccpcz>/Spred1<em1(IMPC)Ccpcz>
- Spred2: Spred2<em1(IMPC)Mbp>/Spred2<em1(IMPC)Mbp>
- Spryd3: Spryd3<tm1b(EUCOMM)Hmgu>/Spryd3<tm1b(EUCOMM)Hmgu>
- Sptssb: Sptssb<Tvrm122>/Sptssb<+> PMID:26438849
- Spz1: Spz1<em1(IMPC)Mbp>/Spz1<em1(IMPC)Mbp>
- Srd5a2 (steroid 5 alpha-reductase 2): Srd5a2<em1(IMPC)Mbp>/Srd5a2<em1(IMPC)Mbp>
- Stk35: Stk35<tm1Kll>/Stk35<tm1Kll> PMID:29970477
- Stk38: Stk38<em1Flca>/Stk38<em1Flca> PMID:30135513; Stk38<em2Flca>/Stk38<em2Flca> PMID:30135513
- Stk38l: Stk38l<tm1b(KOMP)Wtsi>/Stk38l<tm1b(KOMP)Wtsi> PMID:30135513
- Stoml1: Stoml1<em1(IMPC)Tcp>/Stoml1<em1(IMPC)Tcp>
- Stox2: Stox2<tm2b(EUCOMM)Hmgu>/Stox2<+>
- Stra6: Stra6<tm1.1Jvli>/Stra6<tm1.1Jvli> PMID:24852372
- Strip2: Strip2<em1(IMPC)Ccpcz>/Strip2<em1(IMPC)Ccpcz>
- Strn4: Strn4<tm1b(EUCOMM)Hmgu>/Strn4<+>
- Stx5a (syntaxin 5A): Stx5a<tm1b(EUCOMM)Hmgu>/Stx5a<+>
- Sun1: Sun1<tm1b(EUCOMM)Wtsi>/Sun1<tm1b(EUCOMM)Wtsi>
- Tat: Tat<em1(IMPC)J>/Tat<em1(IMPC)J>
- Tbc1d25: Tbc1d25<em1(IMPC)Tcp>/Y; Tbc1d25<em1(IMPC)Tcp>/Tbc1d25<em1(IMPC)Tcp>
- Tbc1d8: Tbc1d8<em1(IMPC)J>/Tbc1d8<em1(IMPC)J>
- Tcf4: Tcf4<tm1a(EUCOMM)Wtsi>/Tcf4<+>
- Tcm: Tcm/Tcm PMID:16104381
- Tead1: Tead1<tm1a(KOMP)Wtsi>/Tead1<+>
- Tenm2 (teneurin transmembrane protein 2): Tenm2<tm1Cal>/Tenm2<tm1Cal> PMID:23884953
- Thop1: Thop1<em1(IMPC)Mbp>/Thop1<em1(IMPC)Mbp>
- Thsd7a: Thsd7a<tm1b(KOMP)Mbp>/Thsd7a<tm1b(KOMP)Mbp>
- Timp3: Timp3<tm1.1(KOMP)Vlcg>/Timp3<tm1.1(KOMP)Vlcg>
- Tlcd3b (TLC domain containing 3B): Tlcd3b<em1(IMPC)Bay>/Tlcd3b<em1(IMPC)Bay>
- Tmeff2: Tmeff2<em1(IMPC)Hmgu>/Tmeff2<+>
- Tmem135 (transmembrane protein 135): Tmem135<fun025>/Tmem135<fun025> PMID:27863209; Tmem135<em1Aike>/Tmem135<fun025> PMID:27863209
- Tmem145: Tmem145<em1(IMPC)Mbp>/Tmem145<em1(IMPC)Mbp>
- Tmem150b: Tmem150b<em1(IMPC)Ccpcz>/Tmem150b<em1(IMPC)Ccpcz>
- Tmem203: Tmem203<em1(IMPC)H>/Tmem203<em1(IMPC)H>
- Tmem237: Tmem237<tm1b(EUCOMM)Hmgu>/Tmem237<+>
- Tmem51: Tmem51<tm1b(EUCOMM)Hmgu>/Tmem51<tm1b(EUCOMM)Hmgu>
- Tmem79: Tmem79<tm1.1(KOMP)Wtsi>/Tmem79<tm1.1(KOMP)Wtsi>
- Tnks: Tnks<em1(IMPC)Hmgu>/Tnks<em1(IMPC)Hmgu>
- Traf7: Traf7<em1(IMPC)Tcp>/Traf7<+>
- Trdmt1: Trdmt1<tm1b(EUCOMM)Hmgu>/Trdmt1<tm1b(EUCOMM)Hmgu>
- Trim39: Trim39<tm1b(EUCOMM)Hmgu>/Trim39<tm1b(EUCOMM)Hmgu>
- Trim9: Trim9<em1(IMPC)Ccpcz>/Trim9<em1(IMPC)Ccpcz>
- Trip13: Trip13<tm1.1(KOMP)Vlcg>/Trip13<+>
- Trp53: Trp53<tm1b(EUCOMM)Hmgu>/Trp53<tm1b(EUCOMM)Hmgu>
- Trp53bp2: Trp53bp2<tm1Xlu>/Trp53bp2<tm1Xlu> PMID:20619750; Trp53bp2<tm1Xlu>/Trp53bp2<tm1Xlu> PMID:27447114; Trp53bp2<tm1Xlu>/Trp53bp2<+> PMID:27447114
- Tsfm: Tsfm<tm1a(EUCOMM)Wtsi>/Tsfm<+>
- Tspan8: Tspan8<em1(IMPC)Hmgu>/Tspan8<em1(IMPC)Hmgu>
- Ttll4: Ttll4<tm1a(EUCOMM)Wtsi>/Ttll4<tm1a(EUCOMM)Wtsi>
- Tulp1: Tulp1<tm1Pjn>/Tulp1<tm1Pjn> PMID:10607826
- Txnip: Txnip<tm1b(EUCOMM)Hmgu>/Txnip<tm1b(EUCOMM)Hmgu>
- Tyr: Tyr<c-2J>/Tyr<c-2J> PMID:12040030
- Ube2d3: Ube2d3<tm1b(EUCOMM)Hmgu>/Ube2d3<+>
- Ubl4b: Ubl4b<em1(IMPC)Ccpcz>/Ubl4b<em1(IMPC)Ccpcz>
- Ubr7: Ubr7<em1(IMPC)Tcp>/Ubr7<em1(IMPC)Tcp>
- Ubtf: Ubtf<em1(IMPC)Mbp>/Ubtf<+>
- Uggt1: Uggt1<em1(IMPC)Mbp>/Uggt1<+>
- Unc119: Unc119<tm1Gina>/Unc119<tm1Gina> PMID:17174953
- Unc80: Unc80<em1(IMPC)Tcp>/Unc80<+>
- Vangl2: Vangl2<em1(IMPC)Mbp>/Vangl2<+>
- Vcan (versican): Vcan<em2(IMPC)Mbp>/Vcan<+>
- Vldlr: Vldlr<tm1Her>/Vldlr<tm1Her> PMID:17562991; Vldlr<m1Btlr>/Vldlr<m1Btlr> PMID:21757581
- Vps13b: Vps13b<tm1.2Ics>/Vps13b<tm1.2Ics> PMID:32915983
- Vps35: Vps35<em1(IMPC)H>/Vps35<+>
- Vps36: Vps36<em1(IMPC)J>/Vps36<+>
- Vsx2: Vsx2<or-J>/Vsx2<or-J> PMID:23028343
- Vwa8 (von Willebrand factor A domain containing 8): Vwa8<tm1b(EUCOMM)Wtsi>/Vwa8<tm1b(EUCOMM)Wtsi>
- Wdr27: Wdr27<em1(IMPC)Ccpcz>/Wdr27<em1(IMPC)Ccpcz>
- Wipi1: Wipi1<em1(IMPC)Mbp>/Wipi1<em1(IMPC)Mbp>
- Wiz: Wiz<em1(IMPC)Ccpcz>/Wiz<+>
- Wrnip1: Wrnip1<tm1b(EUCOMM)Wtsi>/Wrnip1<tm1b(EUCOMM)Wtsi>
- Xpo4: Xpo4<em1(IMPC)Tcp>/Xpo4<+>
- Xrcc5: Xrcc5<tm1Dbr>/Xrcc5<tm1Dbr> PMID:14642570; Xrcc5<em1(IMPC)Ccpcz>/Xrcc5<em1(IMPC)Ccpcz>
- Xxylt1: Xxylt1<tm1a(EUCOMM)Hmgu>/Xxylt1<tm1a(EUCOMM)Hmgu>
- Yap1: Yap1<tm1.1Hmc>/Yap1<+> PMID:32801350
- Ydjc: Ydjc<tm1(KOMP)Wtsi>/Ydjc<tm1(KOMP)Wtsi>
- Yju2: Yju2<tm1b(KOMP)Wtsi>/Yju2<+>
- Ywhab: Ywhab<tm1b(EUCOMM)Hmgu>/Ywhab<tm1b(EUCOMM)Hmgu>
- Ywhaq: Ywhaq<em1(IMPC)J>/Ywhaq<em1(IMPC)J>
- Ywhaz: Ywhaz<tm1b(EUCOMM)Hmgu>/Ywhaz<+>
- Zdhhc14: Zdhhc14<em1(IMPC)Mbp>/Zdhhc14<em1(IMPC)Mbp>
- Zdhhc16: Zdhhc16<tm1Goff>/Zdhhc16<tm1Goff> PMID:26644582
- Zdhhc5: Zdhhc5<tm1e.1(EUCOMM)Hmgu>/Zdhhc5<tm1e.1(EUCOMM)Hmgu>
- Zfp280c (zinc finger protein 280C): Zfp280c<em1(IMPC)Hmgu>/Zfp280c<em1(IMPC)Hmgu>; Zfp280c<em1(IMPC)Hmgu>/Y
- Zfp329: Zfp329<em1(IMPC)J>/Zfp329<em1(IMPC)J>
- Zfp422: Zfp422<em1(IMPC)J>/Zfp422<em1(IMPC)J>
- Zfp729b: Zfp729b<em1(IMPC)J>/Zfp729b<em1(IMPC)J>
- Zfp830 (zinc finger protein 830): Zfp830<tm1b(EUCOMM)Hmgu>/Zfp830<+>
- Zscan10: Zscan10<tm2a(EUCOMM)Wtsi>/Zscan10<+>
